Organism: Danio rerio
Source: Alliance of Genome Resources disease annotations
Evidence codes: IEA electronic annotation

Associated genes (1):
- crybb3 (crystallin, beta B3): implicated via orthology, IEA based on CRYBB3 (Hsa)

Disease: cataract 22 multiple types
A cataract that has material basis in heterozygous or homozygous mutation in the beta-B3 crystallin gene (CRYBB3) on chromosome 22q11.
Identifier: DOID:0110268
Synonyms: Cataract, Congenital Nuclear, Autosomal Recessive 2; CATCN2; CRYBB3-RELATED DISORDER; CTRCT22
Parent terms: is a autosomal dominant disease; is a autosomal recessive disease; is a cataract; is a Hereditary Eye Diseases
